positive regulation of megakaryocyte differentiation
Homo sapiens, Harmonizome dataset GO Biological Process Annotations 2023

Any process that activates or increases the frequency, rate or extent of megakaryocyte differentiation. (Gene Ontology, GO_0045654)

Link: http://amigo.geneontology.org/amigo/term/GO_0045654
Set type: biological process
Association: gene-biological process associations from curated gene annotations
Measurement: association by literature curation

Genes (9):
FAXDC2, HMGB2, MTURN, PITHD1, RAB7B, SCIN, TESC, THPO, ZNF16
